Organism: Xenopus laevis
Source: Alliance of Genome Resources disease annotations
Evidence codes: IEA electronic annotation

Associated genes (1):
- elp2.S (elongator acetyltransferase complex subunit 2 S homeolog): implicated via orthology, IEA based on ELP2 (Hsa)

Disease: autosomal recessive intellectual developmental disorder 58
An autosomal recessive intellectual developmental disorder that has material basis in homozygous or compound heterozygous mutation in the ELP2 gene on chromosome 18q12.
Identifier: DOID:0081220
Synonyms: ELP2-RELATED CONDITION; ELP2-RELATED DISORDERS; INTELLECTUAL DISABILITY, AUTOSOMAL RECESSIVE 58; Mental Retardation, Autosomal Recessive 58; MRT58
Parent terms: is a autosomal recessive intellectual developmental disorder
